Organism: Mus musculus
Source: Rat Genome Database disease ontology annotations
Evidence codes: IAGP association of genotype and phenotype; ISO sequence orthology

Genes annotated directly (18):
- Arfgef2 (ARF guanine nucleotide exchange factor 2): ISO from ClinVar
- Bag6 (BCL2-associated athanogene 6): ISO from ClinVar PMID:31474318
- Cln3 (CLN3 lysosomal/endosomal transmembrane protein, battenin): ISO from ClinVar PMID:28492532
- Cpa6 (carboxypeptidase A6): ISO from ClinVar PMID:21922598
- Dchs1 (dachsous cadherin related 1): ISO from ClinVar PMID:25741868
- Dhx15 (DEAH-box helicase 15): ISO from ClinVar PMID:25741868
- Ermard (ER membrane associated RNA degradation): ISO from CTD
- Flna (filamin, alpha): IAGP from MouseDO; ISO from OMIM; ISO from ClinVar PMID:10480214; 6 more
- Gnb1 (guanine nucleotide binding protein (G protein), beta 1): ISO from ClinVar PMID:28492532
- Map1b (microtubule-associated protein 1B): ISO from ClinVar PMID:25741868
- Mecp2 (methyl CpG binding protein 2): ISO from ClinVar PMID:10480214
- Myo7a (myosin VIIA): ISO from ClinVar PMID:17361009
- Nedd4l (neural precursor cell expressed, developmentally down-regulated gene 4-like): ISO from CTD PMID:27694961
- Ptpn11 (protein tyrosine phosphatase, non-receptor type 11): ISO from ClinVar PMID:11992261
- Slc6a1 (solute carrier family 6 (neurotransmitter transporter, GABA), member 1): ISO from ClinVar PMID:28492532
- Snx27 (sorting nexin family member 27): ISO from ClinVar PMID:28492532
- Srebf2 (sterol regulatory element binding factor 2): ISO from ClinVar
- Tex28 (testis expressed 28): ISO from ClinVar PMID:28492532

Further genes annotated to more specific terms (3):
Fat4, Irs1, Arf1

Disease: periventricular nodular heterotopia
A congenital nervous system abnormality characterized by non proper migration of neurons during the early development of the fetal brain.
Identifier: DOID:0050454
Synonyms: bilateral periventricular nodular heterotopia; BPNH; familial nodular heterotopia; familial nodular heterotopias; NHBP; Periventricular Heterotopia
Parent terms: is a congenital nervous system abnormality; is a Malformations of Cortical Development, Group II
Child terms with annotated genes: periventricular nodular heterotopia 8 (1); periventricular nodular heterotopia 9 (1); periventricular nodular heterotopia 6 (1); periventricular nodular heterotopia 7 (1); Periventricular Nodular Heterotopia 2 (4); Periventricular Nodular Heterotopia 5 (1); Periventricular Nodular Heterotopia 4 (1)
